Transcription factor: KLF14 (KLF transcription factor 14)
Species: Homo sapiens
Database: ChEA3 tissue library, innate immunity
Content: genes co-expressed with the factor in samples of this tissue

Co-expressed genes (300):
EDN2, OR52K1, RP11-91J3.1, OR56B3P, OR52H2P, GSTA6P, PROK1, RP11-331H13.1, LL22NC03-88E1.18, RP11-85L21.5, RP11-44F14.4, GCNT1P4, LL0XNC01-116E7.1, GPR119, RP11-576C12.1, CTD-2537I9.19, OR51R1P, CYP11B2, RP5-908D6.1, RPL3P10, RP3-422G23.3, POLHP1, RBP7, RP13-539F13.2, RP11-326A13.3,
RP3-400B16.2, CTD-2381F24.1, CALR3, RPS15AP27, VNN3P, RXFP2, RP4-560B9.4, MLN, ENO1P2, RNASE3, HAL, F12, TSPO2, ARHGEF33, RP11-1E11.1, UBE2CP1, HP, HBG2, RP11-605P22.1, RP11-366I13.3, RP1-229K20.9, RP11-305E17.4, TAS2R60, ZSCAN10, RPL12P28,
DEFT1P2, RP11-240E2.2, AC004754.3, RHAG, RP11-587P21.1, RP4-791K14.2, PGLYRP1, OR52K2, RP11-211A18.2, CBX5P1, RP11-553D4.2, NHERF4, ROPN1L, PADI4, MYF5, CMTM2, PFKFB1, ATF1P1, NFE2, S100A12, NINJ2, SSR4P1, RP11-203L2.3, CTB-20D2.1, LILRA5,
DYTN, RP11-955H22.4, RHCE, MTARC1, TMEM205, GUCY2GP, PLBD1, MYL4, TSPAN16, COX5BP3, RP11-126O22.6, CATSPER1, AC007041.2, RP11-146F11.3, AP000343.1, RP3-509L4.3, S100A9, AC083939.1, CXCR2, SNRPBP1, RP11-478C1.8, AP000925.2, YBX2P1, LTB4R, TSPAN2,
COX6CP18, RETN, TNFRSF10C, AC009303.3, EPHX3, RFPL3, RNASE2, CSTA, SMCO4, RP5-1107A17.2, BST1, MNDA, FCN1, OR52K3P, FPR1, DPEP2, RP4-687K1.2, CYCSP20, CEACAM4, SLC25A47, CEBPD, GAPDHP33, RP11-57K17.1, GCA, AC109631.1,
TREML5P, LY86, SPRR2B, RGS2, S100A8, NAPRT, PRNT, DPPA5P4, SIRPB1, VNN2, CTD-2165H16.3, HMGB1P24, ETHE1, HBB, KRT23, CTD-3187F8.15, PROK2, TMPRSS5, C19orf38, PNMA5, CD1D, RP5-1163L11.2, ANG, EIF4EBP1P1, BET1P1,
MSRB1, LGALS12, RP4-593M8.1, S100Z, HBA1, TAS2R63P, FTH1P19, DPEP3, RP11-379K17.5, AC004893.10, SURF1, TSEN34, LGALS7B, KRT8P13, RP11-34H11.3, DPPA2P1, CDC14C, CIDEB, MUSK, TESC, MTMR11, RP11-476C8.2, EIF4EBP3, RAB24, GAPDHP32,
ASB9, CARD16, SULT1A4, RP11-75L1.6, RPSAP32, IQCF2, RPH3A, MRPS24, AHSP, RNASE4, SIGIRR, CASP1, SULT1A1, TMEM160, KCNH3, MIEN1, GPBAR1, SLC2A9, AC090960.1, CFP, MTHFS, TEX14BP, RP5-1118D24.2, OR7E145P, WDR24,
ENY2, LCN2, RP4-612B18.3, NANS, DGAT2, TSPO, C2orf76, BABAM2, RP11-576N17.2, GTF3AP2, UQCC4, RPSAP68, EMC9, RP11-160N1.8, ARRDC1, RPL38P1, CA5BP1, MTND3P4, CARS2, TRPV6, NME3, RABAC1, ZGPAT, GGN, GMFG,
TMEM18, MGMT, GAPDHP47, LIMS2, CDC42EP2, TEX36, UFSP1, ST13P15, AC079325.5, UPP1, PYCARD, LYG1, RP11-106E7.1, AC011380.8, TMEM11, TRAPPC6A, RPL23AP56, RP11-115L11.1, RP4-576H24.2, SWI5, GNG5, ARID5A, PIGV, RP13-210D15.4, ASGR1,
HLX, RP11-175B9.2, ZBTB42, LILRB3, OR7E46P, CSF3R, HEBP2, TMEM254, PCED1A, RAB37, SPHK1, CD55, VPS28, GATA5, ELOF1, LAMTOR4, MOB2, SMIM12, ICAM3, PSENEN, YJU2, RPL31P15, CLEC12A, AGTRAP, RP13-726E6.2,
BAG1, RP11-465B22.3, RP11-294C11.1, RP11-383J24.2, RHCG, C1orf162, MMEL1, VGLL2, LILRA2, BCL2A1, CFD, DCTN3, POLR1D, RP11-3K24.3, SLX1B, OR52X1P, LST1, TNFRSF8, ZNF37CP, KRTCAP3, NIP7P2, PTRHD1, EMP3, C11orf96, FSTL3
